GO0007625 grooming behavior
Mus musculus, miEAA, miRWalk GO mature

microRNAs (5):
- mmu-miR-301b-3p
- mmu-miR-196a-5p
- mmu-miR-24-3p
- mmu-miR-324-3p
- mmu-miR-19b-3p
